CRKL
Homo sapiens, Harmonizome dataset MSigDB Cancer Gene Co-expression Modules

v-crk avian sarcoma virus CT10 oncogene homolog-like. This gene encodes a protein kinase containing SH2 and SH3 (src homology) domains which has been shown to activate the RAS and JUN kinase signaling pathways and transform fibroblasts in a RAS-dependent fashion. It is a substrate of the BCR-ABL tyrosine kinase, plays a role in fibroblast transformation by BCR-ABL, and may be oncogenic.[provided by RefSeq, Jan 2009] (NCBI Entrez Gene Database, 1399)

Link: http://www.broadinstitute.org/gsea/msigdb/cards/GCM_CRKL
Set type: co-expressed gene
Association: gene-gene associations by co-expression of genes across collections of microarray samples
Measurement: gene expression by microarray or RNA-seq

Genes (64):
- ABI2 (abl interactor 2)
- ADO (2-aminoethanethiol dioxygenase)
- ALKBH5 (alkB homolog 5, RNA demethylase)
- ANKFY1 (ankyrin repeat and FYVE domain containing 1)
- ANKRD17 (ankyrin repeat domain 17)
- ARL8B (ARF like GTPase 8B)
- BMPR2 (bone morphogenetic protein receptor type 2)
- C2CD3 (C2 domain containing 3 centriole elongation regulator)
- CALM1 (calmodulin 1)
- CDC50A (cell division cycle 50 P4-ATPase accessory subunit A)
- CHTOP (chromatin target of PRMT1)
- CRKL (CRK like proto-oncogene, adaptor protein)
- CS (citrate synthase)
- DDX17 (DEAD-box helicase 17)
- DYNC1H1 (dynein cytoplasmic 1 heavy chain 1)
- DYNC1I2 (dynein cytoplasmic 1 intermediate chain 2)
- FAM168B (family with sequence similarity 168 member B)
- FAN1 (FANCD2 and FANCI associated nuclease 1)
- GOLGA7 (golgin A7)
- GPR107 (G protein-coupled receptor 107)
- GSK3B (glycogen synthase kinase 3 beta)
- GTF2A1 (general transcription factor IIA subunit 1)
- HERC2 (HECT and RLD domain containing E3 ubiquitin protein ligase 2)
- HMG20A (high mobility group 20A)
- IL6ST (interleukin 6 cytokine family signal transducer)
- IPO5 (importin 5)
- IPO7 (importin 7)
- KDM3B (lysine demethylase 3B)
- KLHL42 (kelch like family member 42)
- MAP4K4 (mitogen-activated protein kinase kinase kinase kinase 4)
- MARF1 (meiosis regulator and mRNA stability factor 1)
- MTMR2 (myotubularin related protein 2)
- MTMR4 (myotubularin related protein 4)
- MYO10 (myosin X)
- NAA30 (N-alpha-acetyltransferase 30, NatC catalytic subunit)
- NAB1 (NGFI-A binding protein 1)
- NGRN (neugrin, neurite outgrowth associated)
- OAZ2 (ornithine decarboxylase antizyme 2)
- OCIAD1 (OCIA domain containing 1)
- PACS2 (phosphofurin acidic cluster sorting protein 2)
- POLDIP3 (DNA polymerase delta interacting protein 3)
- PRPF8 (pre-mRNA processing factor 8)
- RALGAPA1 (Ral GTPase activating protein catalytic subunit alpha 1)
- REPIN1 (replication initiator 1)
- RIMOC1 (RAB7A interacting MON1-CCZ1 complex subunit 1)
- RMDN3 (regulator of microtubule dynamics 3)
- RTN4 (reticulon 4)
- SELENOI (selenoprotein I)
- SPIRE1 (spire type actin nucleation factor 1)
- SPRED2 (sprouty related EVH1 domain containing 2)
- STX12 (syntaxin 12)
- TANC2 (tetratricopeptide repeat, ankyrin repeat and coiled-coil containing 2)
- TEX261 (testis expressed 261)
- TRO (trophinin)
- TSNAX (translin associated factor X)
- TSR1 (TSR1 ribosome maturation factor)
- UBE2H (ubiquitin conjugating enzyme E2 H)
- UBE2K (ubiquitin conjugating enzyme E2 K)
- UBE2W (ubiquitin conjugating enzyme E2 W)
- WSB1 (WD repeat and SOCS box containing 1)
- XPO6 (exportin 6)
- ZFP14 (ZFP14 zinc finger protein)
- ZNF286A (zinc finger protein 286A)
- ZNF84 (zinc finger protein 84)
